microRNA set: regulation of systemic arterial blood pressure by baroreceptor feedback (GO:0003025)
Species: Mus musculus
Database: miEAA, GO Annotations indirect mature

microRNAs (20):
mmu-miR-129-1-3p, mmu-miR-129-2-3p, mmu-miR-139-3p, mmu-miR-1964-5p, mmu-miR-28a-5p, mmu-miR-343, mmu-miR-3473b, mmu-miR-3473c, mmu-miR-466f-3p, mmu-miR-466q, mmu-miR-467f, mmu-miR-490-5p, mmu-miR-5114, mmu-miR-532-3p, mmu-miR-669c-3p, mmu-miR-669d-5p, mmu-miR-692, mmu-miR-708-5p, mmu-miR-7a-5p, mmu-miR-7b-5p
